microRNA set: pyrimidine nucleobase catabolic process (GO:0006208)
Species: Homo sapiens
Database: miEAA, GO Annotations indirect mature

microRNAs (145):
- hsa-miR-17-5p
- hsa-miR-519c-3p
- hsa-miR-150-5p
- hsa-miR-92a-1-5p
- hsa-miR-3156-3p
- hsa-miR-765
- hsa-miR-494-5p
- hsa-miR-151b
- hsa-miR-6825-5p
- hsa-miR-130a-3p
- hsa-miR-657
- hsa-miR-520b-3p
- hsa-miR-224-5p
- hsa-miR-660-3p
- hsa-miR-302b-3p
- hsa-miR-1281
- hsa-miR-520e-3p
- hsa-miR-548n
- hsa-miR-3128
- hsa-miR-106a-5p
- hsa-miR-4763-3p
- hsa-miR-1238-3p
- hsa-miR-4524b-3p
- hsa-miR-218-5p
- hsa-miR-7111-5p
- hsa-miR-301b-3p
- hsa-miR-5703
- hsa-miR-5586-5p
- hsa-miR-197-3p
- hsa-miR-302d-3p
- hsa-miR-4749-3p
- hsa-miR-6867-5p
- hsa-miR-7106-5p
- hsa-miR-6780a-3p
- hsa-miR-5698
- hsa-miR-4784
- hsa-miR-335-5p
- hsa-miR-1273h-5p
- hsa-miR-3666
- hsa-miR-149-3p
- hsa-miR-125a-3p
- hsa-miR-3667-3p
- hsa-miR-6881-3p
- hsa-miR-6779-5p
- hsa-miR-425-5p
- hsa-miR-887-5p
- hsa-miR-19a-3p
- hsa-miR-187-3p
- hsa-miR-4297
- hsa-miR-539-5p
- hsa-miR-106b-5p
- hsa-miR-372-3p
- hsa-miR-320a-3p
- hsa-miR-4295
- hsa-miR-302c-3p
- hsa-miR-548t-5p
- hsa-miR-452-5p
- hsa-miR-6788-5p
- hsa-miR-4738-5p
- hsa-miR-26b-5p
- hsa-miR-1178-5p
- hsa-miR-186-5p
- hsa-miR-4425
- hsa-miR-20a-5p
- hsa-miR-155-3p
- hsa-miR-3685
- hsa-miR-483-3p
- hsa-miR-519a-3p
- hsa-miR-7111-3p
- hsa-miR-302a-3p
- hsa-miR-301a-3p
- hsa-miR-6883-5p
- hsa-miR-1910-3p
- hsa-miR-2116-3p
- hsa-miR-944
- hsa-miR-6787-3p
- hsa-miR-3911
- hsa-miR-520a-3p
- hsa-miR-6769b-3p
- hsa-miR-3665
- hsa-miR-7110-3p
- hsa-miR-7150
- hsa-miR-27b-3p
- hsa-miR-10a-5p
- hsa-miR-4516
- hsa-miR-6799-5p
- hsa-miR-5193
- hsa-miR-519d-3p
- hsa-miR-147a
- hsa-miR-375-3p
- hsa-miR-548e-5p
- hsa-miR-3689a-3p
- hsa-miR-6769a-3p
- hsa-miR-3714
- hsa-miR-3150b-3p
- hsa-miR-30b-3p
- hsa-miR-4434
- hsa-miR-532-3p
- hsa-miR-3689c
- hsa-miR-574-5p
- hsa-miR-454-3p
- hsa-miR-6780a-5p
- hsa-miR-4781-5p
- hsa-miR-4707-3p
- hsa-miR-520d-3p
- hsa-miR-31-5p
- hsa-miR-644a
- hsa-miR-6870-5p
- hsa-miR-124-3p
- hsa-miR-3183
- hsa-miR-6511a-5p
- hsa-miR-423-3p
- hsa-miR-27a-3p
- hsa-miR-4728-5p
- hsa-miR-93-5p
- hsa-miR-20b-5p
- hsa-miR-5581-5p
- hsa-miR-7109-5p
- hsa-miR-130b-5p
- hsa-miR-3689b-3p
- hsa-miR-373-3p
- hsa-miR-519b-3p
- hsa-miR-4724-3p
- hsa-miR-4723-3p
- hsa-miR-4301
- hsa-miR-6892-3p
- hsa-miR-548az-5p
- hsa-miR-1207-5p
- hsa-miR-30c-1-3p
- hsa-miR-30c-5p
- hsa-miR-302e
- hsa-miR-30c-2-3p
- hsa-miR-4713-5p
- hsa-miR-181c-5p
- hsa-miR-6785-5p
- hsa-miR-526b-3p
- hsa-miR-4723-5p
- hsa-let-7b-5p
- hsa-miR-151a-5p
- hsa-miR-4736
- hsa-miR-6782-3p
- hsa-miR-130b-3p
- hsa-miR-6809-5p
- hsa-miR-520c-3p
- hsa-miR-670-3p
